Organism: Homo sapiens
Source: Harmonizome dataset Pathway Commons Protein-Protein Interactions
Set type: interacting protein
Association: protein-protein associations from low-throughput or high-throughput protein-protein interaction data
Measurement: association by data aggregation

Genes (4):
CYB5A, CYP2C9, HNF4A, POR

Set: CYP2D6
cytochrome P450, family 2, subfamily D, polypeptide 6. This gene encodes a member of the cytochrome P450 superfamily of enzymes. The cytochrome P450 proteins are monooxygenases which catalyze many reactions involved in drug metabolism and synthesis of cholesterol, steroids and other lipids. This protein localizes to the endoplasmic reticulum and is known to metabolize as many as 25% of commonly prescribed drugs. Its substrates include antidepressants, antipsychotics, analgesics and antitussives, beta adrenergic blocking agents, antiarrythmics and antiemetics. The gene is highly polymorphic in the human population; certain alleles result in the poor metabolizer phenotype, characterized by a decreased ability to metabolize the enzyme's substrates. Some individuals with the poor metabolizer phenotype have no functional protein since they carry 2 null alleles whereas in other individuals the gene is absent. This gene can vary in copy number and individuals with the ultrarapid metabolizer phenotype can have 3 or more active copies of the gene. Alternatively spliced transcript variants encoding different isoforms have been found for this gene. [provided by RefSeq, Jul 2014] (NCBI Entrez Gene Database, 1565)
Link: http://www.ncbi.nlm.nih.gov/gene/1565
